Organism: Sus scrofa
Source: TISSUES (Jensen lab), experiments channel; confidence from 1 to 5 (part 1 of 3)
Aspect: BrendaTissueOBO
Further genes annotated only to more specific terms: 1681

Genes annotated directly (4):
- GLI4 (GLI family zinc finger 4): confidence 2, Aarhus | confidence 1, FAANG | confidence 0, Aarhus
- GPBP1L1 (GC-rich promoter binding protein 1 like 1): confidence 0, Aarhus | confidence 2, FAANG
- ZNF397 (zinc finger protein 397): confidence 1, Aarhus; FAANG | confidence 0, Aarhus
- ZNF454 (zinc finger protein 454): confidence 1, Aarhus | confidence 0, Aarhus

Genes annotated directly: confidence 1, Aarhus; FAANG (2299):
A0A286ZHX0_PIG, A0A287BAP6_PIG, A0A480K168_PIG, A0A480RQR3_PIG, A0A5G2RHI4_PIG, A0A5G2RNA6_PIG, A2M, AACS, AASDHPPT, ABCA3, ABCB1, ABCB8, ABCB9, ABCC8, ABCD3, ABCE1, ABCF2, ABHD11, ABHD17B, ABHD17C, ABHD2, ABHD5, ABITRAM, ABL1, ABLIM2,
ABRACL, ABRAXAS2, ABTB3, ACAA2, ACACA, ACAD11, ACAD9, ACADL, ACADS, ACADVL, ACE, ACER3, ACOT4, ACOT8, ACOX1, ACOX3, ACP6, ACSF3, ACSL1, ACSS1, ACSS3, ACTL6A, ACTN1, ACTN2, ACTR6,
ACVRL1, ACY1, ADAM15, ADAM17, ADAM23, ADAMTS4, ADARB2, ADGRA3, ADGRB2, ADGRE5, ADGRF5, ADGRL2, ADGRL3, ADGRV1, ADIPOR2, ADORA3, ADPGK, ADPRS, ADRA1B, ADRA1D, AEN, AGA, AGBL5, AGMO, AGPAT2,
AGPAT4, AGPAT5, AGPS, AGTPBP1, AHCY, AHNAK, AIDA, AIFM2, AIFM3, AIMP1, AK3, AKAP13, AKIP1, AKIRIN2, AKR7A2, AKT1S1, ALDH18A1, ALDH1A1, ALDH1B1, ALDH1L2, ALDH4A1, ALDH6A1, ALDH9A1, ALG10, ALG5,
AMER3, AMIGO2, AMOTL1, AMZ1, AMZ2, ANGEL1, ANGEL2, ANGPTL2, ANKRD13A, ANKRD13B, ANKRD28, ANKRD29, ANKRD42, ANO10, ANO3, ANO4, ANTKMT, ANXA1, ANXA4, AP1AR, AP1G1, AP3B1, AP3S2, APBB1IP, APIP,
APLF, AQP11, ARAP1, ARAP2, ARAP3, ARB2A, AREL1, ARFGEF2, ARFIP1, ARHGAP1, ARHGAP20, ARHGAP25, ARHGAP29, ARHGAP32, ARHGEF26, ARHGEF3, ARID5B, ARL10, ARL15, ARL4A, ARL4D, ARL6, ARL6IP6, ARL9, ARMH3,
ARPC1B, ARRDC2, ASAH1, ASAP1, ASB1, ASB6, ASB8, ASCC1, ASNS, ASNSD1, ASTN1, ATAT1, ATF5, ATF6, ATG10, ATG4C, ATG7, ATIC, ATL1, ATL3, ATOSB, ATP11B, ATP2A3, ATP2B4, ATP6V0E1,
ATP6V1C2, ATP8A1, ATP9B, ATRAID, ATRN, ATRNL1, ATXN1, AXIN2, AZI2, B3GALNT1, B3GALT1, B4GALT7, B9D2, BAG2, BAG3, BAIAP2L2, BBS2, BBS7, BCAM, BCAR3, BCAS3, BCL11A, BCL7B, BCL7C, BET1,
BLVRB, BMP2K, BMP7, BMPR1A, BMPR2, BPNT1, BRINP3, BRMS1, BRMS1L, BROX, BTBD9, BTG3, BTRC, BZW2, C10orf90, C11orf54, C11orf97, C12orf29, C12orf49, C12orf65, C14H12orf43, C15orf40, C16orf72, C16orf87, C18orf21,
C19orf53, C1D, C1orf115, C1orf131, C1orf74, C1QTNF2, C20orf194, C21orf91, C2CD2, C2CD2L, C2H11orf24, C2H11orf98, C2orf80, C3orf14, C4orf19, C5AR1, C6H1orf174, C6H1orf50, C6orf89, C8orf37, C9orf135, C9orf40, C9orf72, CABLES1, CACHD1,
CACNA2D1, CACNA2D3, CACNB2, CACNG4, CACNG6, CACUL1, CALD1, CAMK1D, CAMK1G, CAPS, CARF, CARHSP1, CARS1, CAST, CASTOR1, CATSPERZ, CAV1, CBLN2, CBX1, CCAR1, CCDC107, CCDC12, CCDC150, CCDC28A, CCDC30,
CCDC51, CCDC59, CCDC85A, CCDC88A, CCDC90B, CCDC91, CCDC93, CCDC9B, CCN2, CCNDBP1, CCNE1, CCNK, CCNYL1, CCR5, CCS, CCSAP, CCZ1, CD14, CD1D, CD302, CD34, CD53, CD68, CD82, CD93,
CDADC1, CDC27, CDC37L1, CDC40, CDC42EP1, CDC42EP2, CDC42SE1, CDH10, CDH12, CDH20, CDH6, CDH9, CDHR1, CDK11, CDK14, CDK17, CDK18, CDK20, CDK5RAP3, CDKL2, CDPF1, CDS1, CDT1, CDYL, CEBPD,
CEBPZ, CENPS, CENPV, CEP43, CEP63, CEP70, CEP83, CFAP100, CFAP410, CFAP52, CFAP69, CFAP97, CFD, CGNL1, CGREF1, CH25H, CHAC1, CHCHD1, CHCHD4, CHDH, CHMP2B, CHMP6, CHODL, CHPF, CHPF2,
CHRAC1, CHRD, CHRNA7, CHRNB2, CHST15, CHUK, CIBAR1, CLEC14A, CLEC2B, CLEC2D, CLEC3B, CLINT1, CLMP, CLN6, CLPB, CLPP, CLPX, CLSTN2, CLYBL, CMSS1, CMTM6, CMTR1, CNIH3, CNIH4, CNKSR3,
CNN1, CNOT11, CNOT8, CNPY3, CNTN4, CNTNAP5, COBLL1, COG2, COL18A1, COL4A1, COL4A2, COLEC11, COLGALT2, COMMD10, COMMD2, COMMD4, COMMD8, COPZ2, COQ10B, COQ4, COQ5, CORT, COX6A2, CPEB2, CPNE1,
CPNE3, CPNE5, CPOX, CPSF3, CPVL, CRACD, CRBN, CREM, CRH, CRHBP, CRIM1, CRLF3, CRSP3, CRTAC1, CRYL1, CRYZ, CRYZL1, CSGALNACT1, CSK, CSNK2A2, CTNNA1, CTNND1, CTPS1, CTSC, CTSS,
CTSZ, CTTNBP2, CTTNBP2NL, CUEDC1, CUEDC2, CUL2, CUX1, CUX2, CWC27, CX3CR1, CXADR, CXCL10, CXCL12, CXCL16, CYB561, CYB561A3, CYB561D2, CYBRD1, CYLD, CYREN, CYTH1, DACT2, DAGLA, DAPK1, DBNDD1,
DBT, DCAF11, DCAF13, DCAF6, DCAF7, DCAKD, DCBLD2, DCLK2, DCPH1, DCTD, DCUN1D4, DDC, DDIT4L, DDO, DDX21, DDX27, DDX49, DDX55, DDX56, DECR1, DEGS2, DELE1, DENND10, DENND1A, DENND2A,
DENND4B, DENR, DEPTOR, DERA, DES, DFFA, DGKB, DGKI, DGUOK, DHDDS, DHRS1, DHRS3, DHRS4, DHX40, DIO2, DIS3L2, DLGAP2, DLX1, DMAC2L, DMP1, DNAAF11, DNAJB11, DNAJB14, DNAJC1, DNAJC10,
DNAJC11, DNAJC14, DNAJC15, DNAJC16, DNAJC2, DNAJC21, DNAJC27, DNAJC28, DNAJC8, DNAL1, DNAL4, DNASE2, DNPEP, DNPH1, DNTTIP1, DNTTIP2, DOCK1, DOCK4, DOHH, DOK5, DOK6, DOLK, DPH5, DPP10, DPP8,
DPY19L3, DPY19L4, DRC10, DRG1, DSCAM, DTD1, DTD2, DUSP14, DUSP15, DUSP19, DYNC2I2, DYNLT1, DYRK2, E2F3, EAF1, EBAG9, EBF4, EBPL, ECE1, ECH1, ECHDC1, ECI2, ECPAS, EDEM3, EEF1E1,
EEF2K, EFCAB14, EFEMP1, EFEMP2, EFNA1, EFNA3, EFNA5, EFNB3, EGFL8, EGR3, EHD2, EHHADH, EIF2B1, EIF2B2, EIF2D, EIF2S1, EIF4E, EIF4E2, EIF4EBP1, EIF4ENIF1, EIF5B, ELL2, ELMOD3, ELOVL2, ELP2,
EMC9, EMG1, EML3, EMX1, ENG, ENOX1, ENPEP, ENTPD1, ENTPD4, EPB41L4B, EPHA4, EPHA5, EPHA7, EPHB6, ERCC4, ERCC8, ERF, ERMP1, ERO1A, ERO1B, ESF1, ESRRA, ESRRG, ESYT2, ETFDH,
ETHE1, ETNPPL, ETS1, EVA1C, EXOC4, EXOC5, EXOC6B, EXOSC4, EXOSC5, EXOSC9, EXT1, EXTL1, EXTL3, EYA2, F11R, F1S983_PIG, F1SSK4_PIG, F3, FAABTP, FADS1, FADS3, FAF1, FAIM, FAM114A2, FAM124A,
FAM131C, FAM149B1, FAM151B, FAM171A1, FAM174A, FAM174B, FAM177A1, FAM20A, FAM20C, FAM216A, FAM53B, FAM81A, FAN1, FAR2, FARS2, FARSA, FASTK, FASTKD1, FASTKD4, FBLN1, FBLN5, FBXL18, FBXL4, FBXL6, FBXO10,
FBXO32, FBXO39, FBXO7, FBXO8, FBXW11, FBXW4, FBXW9, FCGR1A, FCHO1, FCHSD2, FES, FEZF2, FGD2, FGFR1OP2, FHOD3, FIG4, FILIP1, FKBP14, FKBP15, FKBP5, FLAD1, FLRT2, FLT1, FLYWCH1, FMNL1,
FMO1, FMO5, FMOD, FNBP1L, FNDC9, FNIP1, FOLR2, FOXK1, FOXO1, FOXP1, FOXRED1, FOXRED2, FRG1, FRMD4A, FRMD4B, FRYL, FRZB, FSCN1, FSD1, FUBP3, FUCA1, FUT8, FXN, FXYD5, FYCO1,
FYRD1, FZD4, FZD6, G3BP1, G6PC3, GAB2, GABRA2, GABRB1, GADD45B, GAL3ST3, GALC, GALE, GALK1, GALNT10, GALNT14, GALNT15, GALNT18, GALNT2, GALT, GAREM2, GARNL3, GASK1B, GATAD1, GATB, GATM,
GBE1, GBP2, GCA, GCC2, GCLC, GCLM, GDF9, GDPD5, GEMIN2, GEMIN5, GEMIN6, GET3, GFER, GFM1, GFOD1, GFPT2, GFRA2, GGCT, GGPS1, GGT1, GGTA1, GHSR, GIMAP6, GINM1, GJC2,
GLIPR2, GLMP, GLT1D1, GM2A, GMDS, GMFG, GMIP, GMNN, GMPS, GNA13, GNB2, GNL3, GNPAT, GNPDA1, GNPNAT1, GOLGA5, GOLIM4, GOLT1B, GORASP1, GOSR2, GPAM, GPATCH11, GPCPD1, GPER1, GPN1,
GPR155, GPR22, GPR61, GPR83, GPSM2, GPT, GRAP, GRID1, GRIK1, GRIK3, GRIK4, GRIK5, GRIN2A, GRK4, GRM7, GRM8, GRN, GRPEL1, GRTP1, GRWD1, GSDME, GSG1L, GSKIP, GSTK1, GSTO1,
GTF2H1, GTF2H3, GTF3C6, GTPBP10, GTPBP8, GUCY1A1, GUCY1B1, H2BC5, HAPLN1, HARS2, HAT1, HAUS1, HAUS2, HAUS8, HCLS1, HDAC11, HDAC9, HDDC2, HDDC3, HDGFL2, HEBP1, HECA, HECW1, HERPUD2, HES1,
HEXA, HEXB, HEXIM2, HHEX, HHIPL1, HIBCH, HIGD1B, HIKESHI, HINT3, HIP1, HIPK2, HIRA, HLA-DRA, HMGXB3, HNMT, HOGA1, HOMER2, HP, HPS3, HRH1, HS1BP3, HS2ST1, HS3ST2, HS3ST5, HS6ST1,
HSD17B11, HSD17B4, HSD17B7, HSF1, HSF2BP, HSPB6, HSPBP1, HVCN1, HYAL2, I3LCT9_PIG, I3LKY7_PIG, I3LLG5_PIG, IARS2, IBA57, ICA1, ICAM3, ICAM5, ICOSLG, ID1, IDH1, IER3IP1, IFI44L, IFIT1, IFIT2, IFIT5,
IFT122, IFT172, IFT20, IFT22, IFT38, IFT43, IFT54, IGFBP4, IGFBP6, IGSF11, IKBKB, IL10RA, IL11RA, IL17D, IL17RB, IL17RC, IL18, IL1RAP, IMMP1L, IMMP2L, INIP, INO80C, INPPL1, INSIG1, INTS4,
INTS5, INTS9, IPO11, IQCE, IQGAP1, IRAG1, IRAG2, IRAK1BP1, IRAK2, IRAK4, IRF1, IRF2, IRF5, IRF9, ISCA2, ISOC1, ISOC2, ITGA1, ITGA10, ITGA3, ITGA6, ITGB2, ITIH5, IZUMO4, JAG1,
JAK3, JAKMIP2, JAM2, JAM3, JCAD, JOSD1, JPT2, JUP, K7GNK3_PIG, KALRN, KAT14, KAT2A, KATNA1, KATNB1, KATNIP, KBTBD7, KCNA3, KCNAB1, KCNB1, KCNB2, KCNC2, KCNJ11, KCNK4, KCNMA1, KCNN1,
KCNT2, KCTD10, KCTD7, KDM8, KDR, KGD4, KIAA1143, KIAA1217, KIAA1671, KIAA2013, KIF13B, KIF21B, KIFC3, KIZ, KL, KLF13, KLF3, KLF4, KLF6, KLHL23, KLHL29, KLHL32, KLHL8, KMT5A, KPNA3,
KRAS, KRT222, KRT25, KRT27, KTI12, KYAT1, LACC1, LACTB2, LAMB1, LAMB2, LAP3, LARS1, LARS2, LAT2, LCP1, LDAH, LDB2, LDLRAD3, LDLRAD4, LEF1, LENG1, LEPROT, LGALS3, LGALS8, LGI2,
LGI4, LHFPL4, LIAS, LIFR, LIMD2, LIMK2, LIMS1, LIN54, LIPA, LIX1L, LMBR1, LMBRD2, LMCD1, LMO1, LMO2, LMTK3, LNX1, LOC100153598, LOC100155738, LOC100157017, LOC100157391, LOC100512181, LOC100512926, LOC100513346, LOC100513741,
LOC100513767, LOC100514009, LOC100515551, LOC100516039, LOC100516084, LOC100517502, LOC100519177, LOC100522080, LOC100523964, LOC100524737, LOC100525350, LOC100620532, LOC100621521, LOC100621701, LOC100622590, LOC100624035, LOC100624136, LOC100627283, LOC100738642, LOC110256581, LOC110259265, LONP1, LPCAT1, LPCAT2, LPIN1,
LRATD2, LRFN3, LRFN5, LRP4, LRP5, LRPPRC, LRRC1, LRRC28, LRRC4C, LRRC57, LRRC59, LRRC7, LRRC71, LRRC73, LRRC8A, LRRC8C, LRRFIP1, LRRFIP2, LRRK2, LRRN2, LRRTM1, LRRTM4, LRTM2, LSM5, LSS,
LTA4H, LTBP3, LTBR, LTN1, LTO1, LUM, LUZP1, LYPLA2, LYRM1, LZTR1, MACROD1, MACROD2, MAD2L1, MAGEL2, MAGI2, MAGI3, MAGOH, MAGOHB, MAIP1, MAK16, MAN1A2, MAN2A1, MAN2B1, MAP2K5, MAP3K5,
MAP3K9, MAPKAPK2, MAPKAPK3, MARCHF1, MARCHF5, MAST2, MATK, MATN2, MBNL1, MCAT, MCCC1, MCCC2, MCEE, MCF2L2, MCHR1, MCRIP2, ME2, MED10, MED11, MED18, MED21, MED31, MED6, MED7, MED8,
MED9, MEDAG, MEMO1, MESD, MESP1, MESP2, METAP1, METAP1D, METAP2, METTL21A, METTL22, METTL6, METTL8, MFAP3L, MFSD11, MFSD2A, MGAT1, MGAT2, MGAT5, MGMT, MGP, MIB1, MICALL2, MIDN, MIER1,
MIGA2, MINDY1, MINDY3, MIOS, MIPEP, MISP3, MITD1, MKKS, MKLN1, MKNK1, MLST8, MMAB, MMADHC, MMD2, MMP15, MMP2, MMUT, MOB4, MOCS3, MON1A, MON1B, MOSPD3, MOXD1, MPDU1, MPHOSPH10,
MPI, MPLKIP, MPND, MPP3, MPZL1, MRM1, MRM3, MRPL1, MRPL10, MRPL15, MRPL16, MRPL17, MRPL19, MRPL2, MRPL22, MRPL32, MRPL35, MRPL36, MRPL44, MRPL47, MRPL48, MRPL50, MRPL52, MRPL55, MRPL9,
MRPS14, MRPS18A, MRPS18B, MRPS2, MRPS27, MRPS28, MRPS31, MRPS35, MRPS7, MRPS9, MRRF, MRS2, MRTO4, MSANTD3-TMEFF1, MSANTD4, MSC, MTA3, MTARC1, MTARC2, MTERF3, MTFMT, MTFP1, MTFR1, MTHFD1, MTIF2,
MTMR10, MTMR2, MTO1, MTRF1, MTX1, MTX2, MUL1, MVK, MXRA8, MYBPC2, MYCT1, MYH7B, MYL2, MYL9, MYLK, MYO10, MYO16, MYO1B, MYO1D, MYO1E, MYO9B, MYOZ1, MYRIP, NAA20, NAA25,
NAA30, NAAA, NAB1, NADK2, NAF1, NAGK, NALF1, NAMPT, NANS, NAPEPLD, NAV1, NAV3, NAXD, NAXE, NBAS, NCAM2, NCAPH2, NCEH1, NCF1, NCF4, NCK2, NCKAP1L, NCKIPSD, NCMAP, NDOR1,
NDUFA6, NDUFAF1, NDUFAF2, NDUFAF4, NDUFAF5, NDUFAF6, NECAB1, NECAB3, NECTIN1, NEDD4L, NEIL2, NEK4, NEK7, NEK9, NELFB, NENF, NEO1, NET1, NETO1, NFKBIA, NFKBIB, NFKBIE, NFU1, NIF3L1, NIM1K,
NIP7, NIPSNAP3A, NIT1, NIT2, NKAIN1, NKX2-2, NME7, NMT2, NOAZFP, NOB1, NOC4L, NOCT, NOL4L, NOPCHAP1, NOS1AP, NOS3, NOTCH3, NOTCH4, NOVA2, NPAS2, NPC1, NPEPL1, NPHP1, NPY1R, NPY5R,
NR1H3, NR2E1, NR4A2, NRAS, NRBF2, NRG1, NRG3, NRIP2, NRXN3, NSMCE4A, NSRP1, NSUN2, NT5C1A, NT5C3A, NT5DC3, NT5E, NT5M, NTHL1, NTMT1, NTN4, NTSR2, NUBP1, NUBPL, NUCB2, NUDCD2,
NUDT13, NUDT15, NUDT17, NUDT18, NUDT2, NUDT22, NUDT5, NUDT6, NUMB, NUMBL, NUS1, NVL, NXN, NXPE3, NXPH1, NXPH2, NXT1, NYAP2, OAF, OAS1, OCEL1, OCLN, ODAD2, ODAD4, ODF2L,
OGFOD2, OGFOD3, OGN, OLFML2B, OLFML3, OPA1, ORC3, ORMDL1, OSBPL5, OSTC, OSTF1, OSTM1, OTUD7B, OTULIN, OTULINL, OXSM, P2RX4, P2RX7, P4HA1, PABPC4, PACC1, PAICS, PAK1IP1, PAK6, PALLD,
PALM2AKAP2, PALMD, PALS1, PALS2, PANX1, PAPSS2, PARD3, PARN, PARVA, PARVB, PBLD, PBX1, PCCB, PCDH17, PCDH7, PCGF3, PCYOX1, PCYT1A, PDCD2L, PDE7A, PDE7B, PDE8A, PDE8B, PDGFA, PDGFB,
PDGFC, PDGFRA, PDGFRB, PDHX, PDK1, PDK4, PDLIM4, PDPN, PDPR, PDZRN3, PECAM1, PEDS1, PEMT, PEX14, PEX16, PEX2, PEX3, PEX5L, PEX6, PFDN4, PGAP3, PGLS, PGM2L1, PHF11, PHF23,
PHKB, PHKG1, PHKG2, PHOSPHO2, PHTF1, PIDD1, PIGH, PIGU, PIH1D1, PIK3C3, PIK3R2, PIKFYVE, PINX1, PIP4P1, PIP4P2, PITPNM2, PKD2, PKDCC, PKP3, PLA1A, PLA2G4A, PLA2G7, PLA2R1, PLCB3, PLCD1,
PLCD3, PLCG1, PLCH1, PLCL1, PLD4, PLEKHA1, PLEKHA5, PLEKHA6, PLEKHG3, PLEKHH1, PLEKHJ1, PLGRKT, PLK4, PLOD2, PLPBP, PLPP2, PLPPR1, PLPPR5, PLXNA2, PLXND1, PMM1, PMM2, PMS1, PMS2, PMVK,
PNKP, PNO1, PNOC, PNP, PNPLA8, PNPT1, PODN, POFUT2, POGK, POLB, POLD4, POLR1B, POLR1E, POLR2M, POLR3D, POLR3GL, POMC, POP5, POU6F1, PPAN, PPCDC, PPCS, PPFIA2, PPFIBP1, PPFIBP2,
PPHLN1, PPIE, PPIL1, PPIL3, PPIP5K2, PPM1E, PPM1J, PPM1L, PPM1M, PPP1CA, PPP1R12B, PPP1R12C, PPP1R18, PPP1R21, PPP1R36, PPP1R3C, PPP1R9A, PPP2R5A, PPRC1, PPTC7, PRADC1, PRCP, PRDM2, PRDM8, PREP,
PREX1, PRICKLE2, PRIM2, PRKAA2, PRKCI, PRKD1, PRKN, PRKRA, PRKRIP1, PRMT3, PRMT7, PRMT8, PRPF18, PRPSAP2, PRR5, PRR5L, PRSS12, PRSS23, PSD3, PSEN1, PSMA4, PSMD5, PSMD9, PSMG2, PTCD2,
PTDSS1, PTGFRN, PTGR2, PTI, PTPN1, PTPN13, PTPN5, PTPN6, PTPN9, PTPRB, PTPRC, PTPRCAP, PTPRG, PTPRJ, PTPRK, PTPRO, PTPRT, PTPRU, PTRH2, PUS1, PUS7, PWP2, PXDC1, PXYLP1, PYCARD,
PYGL, PYM1, PYROXD1, QPCT, QSOX1, QTGAL, QTMAN, QTRT1, RAB13, RAB22A, RAB23, RAB35, RAB36, RAB3B, RAB3GAP2, RAB3IL1, RAB4A, RAB8A, RABEP2, RABEPK, RABGEF1, RABIF, RAE1, RALBP1, RAMAC,
RANBP6, RANGRF, RAPGEF2, RAPGEF6, RAPGEFL1, RAPH1, RARS1, RASA1, RASAL2, RASGRF2, RASIP1, RASL11B, RASSF1, RASSF2, RASSF5, RBBP9, RBCK1, RBKS, RBM11, RBM18, RCBTB1, RCBTB2, RCC1L, RCC2, RCHY1,
RCN1, RCN3, RCOR2, RDH14, RECQL, RELT, RETREG1, RETSAT, REXO4, RFC3, RFESD, RFFL, RFLNB, RGL1, RGL2, RGMB, RGS1, RGS10, RGS12, RGS14, RHBDD3, RHBDF1, RHBDL2, RHOBTB1, RHOBTB3,
RHOF, RHOQ, RHOU, RHPN2, RIGI, RILP, RILPL2, RIMBP2, RIMS4, RIN2, RIPOR2, RIT1, RMDN1, RMDN3, RMND1, RNASEH1, RNASET2, RND3, RNF125, RNF13, RNF2, RNF220, RNF26, RNF32, RNF44,
RNFT2, RNMT, RNPEPL1, ROBO1, ROBO2, ROM1, RORB, RPE65, RPF2, RPL7L1, RPP30, RPS6KA2, RPS6KC1, RPUSD3, RRAGC, RRAS, RRM2B, RRP15, RRP9, RRS1, RSPO2, RSPRY1, RTCB, RTN4RL1, RUFY1,
RWDD3, RWDD4, RXFP1, RXYLT1, RYBP, SAC3D1, SAL1, SALL1, SAMD4A, SAMD4B, SANBR, SAP30L, SATB1, SATB2, SCAMP2, SCAMP4, SCARA3, SCARB1, SCMH1, SCN8A, SCNM1, SCPEP1, SCRT1, SCYL2, SDAD1,
SDC4, SDCBP2, SDHAF3, SDR39U1, SDSL, SEC13, SEC14L2, SEC22C, SEC23A, SEC23B, SEC24D, SECISBP2, SELENOO, SEMA3G, SEMA4A, SEMA6D, SENP2, SENP5, SERGEF, SERINC5, SERPINB1, SERPINB7, SERTAD1, SFT2D1, SFXN4,
SGPP2, SH2B3, SH2D5, SH3BP5L, SH3PXD2A, SH3RF1, SHARPIN, SHB, SHFL, SHISA9, SHISAL1, SHISAL2B, SIGMAR1, SIK1, SIKE1, SIL1, SIPA1, SIPA1L1, SIRT3, SIRT5, SKIL, SLA-DMA, SLA-DMB, SLA-DQA, SLA-DQB1,
SLA-DRB1, SLC16A1, SLC16A4, SLC17A5, SLC19A3, SLC1A1, SLC22A23, SLC22A6, SLC24A3, SLC25A13, SLC25A16, SLC25A20, SLC25A25, SLC25A26, SLC25A28, SLC25A29, SLC25A37, SLC25A38, SLC25A44, SLC25A46, SLC25A48, SLC27A1, SLC27A4, SLC2A13, SLC30A1,
SLC35A4, SLC35A5, SLC35E1, SLC35E2, SLC35F2, SLC35F5, SLC37A1, SLC38A3, SLC39A1, SLC39A12, SLC41A2, SLC45A4, SLC49A3, SLC49A4, SLC50A1, SLC52A2, SLC52A3, SLC5A4, SLC5A6, SLC61A1, SLC66A3, SLC68A1, SLC6A15, SLC6A7, SLC71A1,
SLC7A1, SLC7A10, SLC8A3, SLC9A1, SLC9A9, SLCO1A2, SLCO1C1, SLCO2B1, SLIT1, SLIT2, SLITRK5, SLX9, SMAD2, SMAD9, SMARCE1, SMIM19, SMIM26, SMOX, SMPD2, SMPD3, SMTN, SMUG1, SMURF1, SMYD5, SNAP29,
SNAPC1, SNAPC2, SNAPC5, SNCG, SNRNP27, SNRNP35, SNRPA, SNRPA1, SNRPD1, SNRPG, SNTA1, SNUPN, SNX11, SNX21, SNX32, SNX7, SNX9, SORBS3, SORCS1, SORD, SOX17, SOX5, SOX9, SP3, SPAG8,
SPART, SPATA24, SPATS2L, SPCS3, SPI1, SPINDOC, SPINT2, SPIRE1, SPIRE2, SPNS2, SPOPL, SPPL2A, SPPL3, SPRED1, SPRED2, SPRED3, SPTLC2, SPTSSB, SQOR, SRF, SRGN, SRM, SRP54, SRPRB, SS18,
SSBP1, SSTR1, SSX2IP, ST3GAL1, ST6GAL2, ST6GALNAC2, ST6GALNAC3, ST6GALNAC4, ST8SIA4, STAMBP, STAMBPL1, STARD3, STAT2, STBD1, STIM2, STK16, STN1, STOML1, STOML2, STRBP, STX2, STX4, STX5, SUGT1, SULF1,
SULF2, SUMF1, SV2C, SWAP70, SYNCRIP, SYNJ2BP, SYNM, SYNPO2, SYPL1, SYT3, SYT6, TACO1, TAF12, TAF1B, TANC2, TAPT1, TARS1, TATDN1, TBC1D12, TBC1D14, TBC1D15, TBC1D19, TBC1D22A, TBC1D30, TBC1D5,
TBC1D7, TBCCD1, TBCE, TBKBP1, TCAIM, TCP11L2, TCTN1, TECPR1, TECPR2, TEN1, TENM2, TENM3, TEPSIN, TERF1, TEX264, TFIP11, TGFB1, TGFBR2, TGM2, THAP11, THAP12, THAP3, THAP4, THAP7, THBD,
THNSL2, THOC6, THOP1, THSD7A, THUMPD3, THYN1, TIAM2, TIE1, TIMCC, TIMM10B, TIMM22, TIMM29, TIMM44, TIPE3, TIPIN, TJP1, TJP2, TLCD3A, TLE1, TLE4, TLK1, TLN1, TM2D3, TM4SF1, TM6SF1,
TMA16, TMCO6, TMED1, TMED3, TMED5, TMED7, TMEFF2, TMEM101, TMEM106A, TMEM108, TMEM115, TMEM117, TMEM125, TMEM126A, TMEM126B, TMEM128, TMEM129, TMEM132B, TMEM134, TMEM138, TMEM150C, TMEM165, TMEM170A, TMEM176A, TMEM176B,
TMEM178B, TMEM184B, TMEM186, TMEM192, TMEM196, TMEM198, TMEM200A, TMEM204, TMEM215, TMEM222, TMEM223, TMEM229A, TMEM242, TMEM25, TMEM26, TMEM263, TMEM38A, TMEM52, TMEM63B, TMEM70, TMEM87A, TMEM8B, TMEM9, TMEM98, TMOD3,
TMTC4, TMUB1, TMX1, TNFRSF19, TNFRSF1A, TNIK, TNIP2, TNNI3, TNNT1, TNS2, TNS3, TOMM40L, TOMM70, TOPBP1, TOR1A, TOR1AIP1, TOR3A, TP53I11, TPBG, TPCN1, TPD52L1, TPMT, TPP1, TPRKB, TRAF3,
TRAK1, TRAM1, TRAPPC12, TRAPPC13, TREX1, TRHDE, TRIM36, TRIM46, TRIM59, TRIM68, TRIP6, TRMT1, TRMT10A, TRMT10C, TRMT61B, TRNT1, TRPM2, TRPT1, TRPV2, TRUB2, TSEN15, TSEN34, TSG101, TSLIG1, TSLIG3A,
TSLIG3C, TSPAN14, TSPAN2, TSPO, TSTD1, TTC13, TTC19, TTC28, TTC38, TTC8, TTLL7, TTPAL, TUB, TUBGCP3, TULP3, TULP4, TUT7, TVP23C, TWF2, TXNDC9, TXNRD2, TYW3, U2AF1L4, UACA, UAP1,
UBA5, UBA7, UBALD2, UBAP2, UBE2F, UBE2G2, UBE2L6, UBE2W, UBE2Z, UBE3B, UBE4A, UBOX5, UBR7, UBXN2B, UBXN8, UCHL5, UCK1, UFL1, UGDH, UGP2, UHMK1, UMPS, UNC13B, UNC5A, UQCC2,
URM1, UROD, USE1, USP15, USP16, USP25, USP31, USP32, USP35, USP53, USP54, UTP3, UTP4, UTP6, VAMP8, VASH1, VAV2, VAV3, VEZT, VHL, VIPAS39, VIPR1, VIT, VKORC1L1, VMP1,
VPS18, VPS26A, VPS26B, VPS26C, VPS33A, VPS37B, VPS41, VPS4B, VPS53, VSTM5, VTA1, VWA5A, VWF, WASF2, WASHC1, WASHC4, WBP1, WBP1L, WDR17, WDR25, WDR26, WDR3, WDR37, WDR41, WDR46,
WDR74, WFDC3, WIPF1, WIPF3, WIPI1, WIPI2, WIZ, WLS, WNT7B, WSCD1, WWP1, WWTR1, XPA, XPNPEP1, XPO6, XPOT, XRCC5, XRCC6, XTBD1, YAE1, YAP1, YBX3, YDJC, YIPF2, YJEFN3,
ZBTB1, ZBTB16, ZBTB48, ZC3HAV1, ZC3HC1, ZDHHC1, ZDHHC14, ZDHHC22, ZDHHC7, ZEB2, ZFAND2A, ZFAT, ZFP36L2, ZFP69B, ZFYVE1, ZFYVE19, ZFYVE21, ZKSCAN5, ZMAT3, ZMAT4, ZMAT5, ZMYM5, ZMYND10, ZNF106, ZNF134,
ZNF146, ZNF205, ZNF213, ZNF22, ZNF277, ZNF316, ZNF317, ZNF32, ZNF322, ZNF365, ZNF382, ZNF511, ZNF567, ZNF568, ZNF608, ZNF710, ZNG1, ZNHIT2, ZNHIT3, ZNRF2, ZPR1, ZSWIM6, ZYG11B, ZZZ3

Genes annotated directly: confidence 1, Aarhus (2642):
A0A286ZLJ2_PIG, A0A287A4T4_PIG, A0A287BDP1_PIG, A0A5G2QE41_PIG, A0A5G2QHM0_PIG, A0A5G2QKY7_PIG, A0A5G2QNQ5_PIG, A0A5G2R996_PIG, AADAT, AAR2, AARS2, AATF, ABCA5, ABCB10, ABCB6, ABCB7, ABCC5, ABCF3, ABCG1, ABCG4, ABHD13, ABHD6, ABI2, ABI3BP, ABLIM1,
ABLIM3, ABTB1, ACADSB, ACAP2, ACAP3, ACBD4, ACHE, ACIN1, ACKR3, ACO1, ACOT9, ACP2, ACTR10, ACTR8, ACVR1, ACVR1B, ACVR2A, ADAM10, ADAM11, ADAM22, ADAM9, ADAMTS8, ADAR, ADARB1, ADCK1,
ADCK2, ADCK5, ADCY6, ADCY9, ADCYAP1, ADD2, ADGRB3, ADK, ADNP, ADNP2, ADO, ADORA1, ADORA2A, ADRA2A, ADSL, ADSS2, AEBP1, AEBP2, AFDN, AFF2, AFF4, AFTPH, AGER, AGFG1, AGFG2,
AGGF1, AGK, AGL, AGO1, AGRN, AHCTF1, AHI1, AHSA2, AIFM1, AIG1, AK6, AKAP8, AKAP8L, AKAP9, ALAS1, ALG11, ALG12, ALG3, AMBRA1, AMIGO1, AMIGO3, AMMECR1L, AMOT, AMOTL2, ANAPC5,
ANAPC7, ANK1, ANKFY1, ANKHD1, ANKIB1, ANKRA2, ANKRD11, ANKRD12, ANKRD13C, ANKRD13D, ANKRD17, ANKRD40, ANKRD52, ANKRD54, ANKRD6, ANKS3, ANKZF1, ANO5, ANTXR1, AP1M1, AP1S2, AP3M1, AP4S1, AP5M1, AP5Z1,
APAF1, APBA2, APBB3, APEH, APEX2, APH1B, API5, APMAP, APOC3, APOO, APPBP2, APPL2, AQR, ARAF, ARFGAP2, ARFGAP3, ARFGEF1, ARHGAP12, ARHGAP26, ARHGAP39, ARHGAP4, ARHGAP5, ARHGAP6, ARHGEF10L, ARHGEF11,
ARHGEF18, ARHGEF25, ARHGEF37, ARHGEF6, ARHGEF7, ARID1A, ARID1B, ARID4A, ARID4B, ARIH2, ARK2C, ARL6IP4, ARMC6, ARMC8, ARNT, ARPIN, ARRDC3, ARVCF, ASCC3, ASH1L, ASH2L, ASIC1, ASL, ASPHD2, ASS1,
ASTN2, ASXL1, ATAD1, ATAD3A, ATE1, ATF1, ATF2, ATF7IP, ATG16L1, ATG2A, ATG2B, ATG4A, ATL2, ATOSA, ATP13A1, ATP13A3, ATP6V0A2, ATP8B2, ATXN2, ATXN2L, ATXN3, ATXN7L2, AUTS2, AVL9, AVP,
AVPI1, AXIN1, B3GALT4, B3GALT6, B3GAT2, B3GLCT, B3GNT2, B4GALT3, B4GALT6, BAG1, BAG4, BAHD1, BAK1, BAMBI, BAZ1B, BBX, BCAR1, BCL2L13, BCL6, BCL7A, BCL9, BCL9L, BCLAF3, BCOR, BDNF,
BET1L, BEX5, BFAR, BHLHE41, BICD1, BICDL1, BICRA, BICRAL, BID, BIRC6, BIVM, BLMH, BLOC1S4, BLOC1S5, BLOC1S6, BLTP1, BLTP2, BLTP3B, BMAL1, BMI1, BMP6, BMS1, BNIP1, BOD1L1, BORCS6,
BPHL, BPNT2, BRAF, BRCC3, BRD10, BRD3, BRD4, BRD8, BRI3BP, BRPF1, BRPF3, BRWD1, BSDC1, BSN, BTAF1, BTBD17, BUB3, BUD13, C11orf42, C12H17orf75, C12orf10, C12orf4, C18orf25, C19orf25, C19orf47,
C1GALT1C1, C1H15orf61, C2orf49, C2orf72, C3orf18, C4A, C4H8orf33, C5orf15, C5orf22, C5orf24, C5orf51, C8orf82, CA11, CA5B, CA8, CAB39L, CABIN1, CABLES2, CACFD1, CACNA1A, CACNA1C, CACNA1E, CACNA1G, CACNA1I, CACNA2D2,
CACNG2, CADPS2, CALB2, CAMK2D, CAMK4, CAMSAP3, CAND2, CAPG, CAPN15, CAPN5, CAPN7, CAPRIN2, CAPSL, CARM1, CARMIL1, CARMIL2, CARNMT1, CARS2, CASC3, CASD1, CASK, CASP9, CASQ1, CASTOR2, CAV2,
CBARP, CBFA2T2, CBLL1, CBX8, CC2D1A, CC2D1B, CCAR2, CCDC120, CCDC159, CCDC22, CCDC43, CCDC6, CCDC61, CCDC66, CCDC71, CCDC80, CCDC82, CCDC9, CCM2, CCN3, CCNC, CCNG2, CCNH, CCNL1, CCNT2,
CCPG1, CD38, CD44, CD83, CDC20, CDC23, CDC42BPA, CDC42BPB, CDC42EP4, CDC5L, CDC73, CDH18, CDH22, CDK10, CDK13, CDK19, CDK2AP2, CDK8, CDKL5, CDKN2AIP, CDR2L, CDS2, CEBPA, CEBPG, CEBPZOS,
CELF1, CELF5, CEMIP2, CENATAC, CEP120, CEP126, CEP131, CEP170, CEP19, CEP41, CEP44, CEP57, CEP68, CEPT1, CERS4, CERS5, CERS6, CERT1, CETN3, CFAP97D1, CFH, CFLAR, CGRRF1, CHAC2, CHD2,
CHD6, CHD8, CHERP, CHFR, CHIC1, CHKA, CHL1, CHM, CHMP4A, CHN2, CHORDC1, CHST12, CHSY1, CIAO3, CIAPIN1, CIART, CIB1, CIDEA, CIT, CITED1, CIZ1, CLASP1, CLCC1, CLCN6, CLEC16A,
CLEC18, CLGN, CLIP1, CLIP4, CLK1, CLK2, CLK3, CLK4, CLMB, CLN5, CLOCK, CLUH, CLVS1, CLVS2, CMTM7, CNNM2, CNNM3, CNOT1, CNOT2, CNOT3, CNOT4, CNOT6, CNOT6L, CNOT9, CNPPD1,
CNR1, CNST, CNTN6, COASY, COG3, COG5, COG6, COG7, COG8, COIL, COL1A1, COL1A2, COL3A1, COP1, COPB1, COPB2, COPG2, COQ2, COQ6, COQ8A, CORO1C, CORO6, COX15, COX18, CP,
CPEB1, CPEB3, CPEB4, CPPED1, CPSF2, CPSF6, CPSF7, CPT1C, CRADD, CRAMP1, CREB1, CREBRF, CREBZF, CREG2, CRLS1, CRPPA, CRTC1, CRTC2, CRY1, CRY2, CS, CSE1L, CSNK1G3, CSNK2A1, CSPP1,
CSTF1, CSTF2, CSTF3, CTBP2, CTCF, CTDP1, CTDSPL, CTIF, CTNNBL1, CTR9, CUL4B, CUL5, CUL7, CUL9, CWF19L2, CXCL9, CXorf38, CXorf56, CXXC1, CYB561D1, CYB5D2, CYBB, CYBC1, CYGB, CYP26A1,
CYP27A1, CYP2U1, CYTH2, DAAM1, DAB1, DAB2, DAB2IP, DALRD3, DAXX, DCAF1, DCAF10, DCAF15, DCAF17, DCN, DCP2, DCPS, DCUN1D2, DCUN1D3, DCUN1D5, DCX, DDB2, DDHD1, DDOST, DDX1, DDX18,
DDX20, DDX42, DDX46, DDX51, DDX54, DDX59, DECR2, DEDD, DEDD2, DEF6, DEF8, DEK, DENND11, DENND4A, DEPDC5, DESI2, DGAT1, DGCR8, DGKA, DGKD, DGKE, DGKG, DHRS13, DHRS7, DHX15,
DHX16, DHX29, DHX32, DHX34, DHX35, DHX36, DHX38, DHX57, DHX8, DIAPH1, DICER1, DIP2B, DIP2C, DIRAS2, DIS3L, DIXDC1, DKC1, DLC1, DLG1, DLG3, DLG5, DMD, DMTF1, DMXL2, DNAJB12,
DNAJC13, DNAJC17, DNMT1, DNMT3A, DOCK3, DOK4, DOK7, DOLPP1, DONSON, DOP1A, DOP1B, DPAGT1, DPF2, DPH1, DPYSL4, DPYSL5, DR1, DRAM2, DRC4, DROSHA, DRP2, DSCAML1, DSTYK, DTNA, DTNB,
DTX1, DTX4, DUS4L, DUSP1, DUSP10, DUSP11, DUSP12, DUSP28, DUSP4, DUSP5, DVL2, DVL3, DXO, DYNC1LI1, DYRK1A, DYRK1B, DZIP3, E2F4, E2F6, E4F1, EAPP, ECD, ECHDC3, EDC3, EDC4,
EDEM2, EED, EEIG2, EFCAB7, EFR3B, EFTUD2, EGR2, EGR4, EHD4, EIF1AY, EIF2A, EIF2AK3, EIF2AK4, EIF2B3, EIF2B5, EIF2S3, EIF3M, EIF4A3, EIF4EBP2, ELAC2, ELAPOR2, ELAVL2, ELF2, ELMO2, ELOA,
ELOVL4, ELOVL6, ELP1, ELP4, ELP6, EMC1, EMC8, EMP2, ENAH, ENTPD3, ENTREP3, EP300, EP400, EPC1, EPC2, EPHB1, EPHX1, EPM2AIP1, EPRS1, EPS15L1, EPS8, ERAL1, ERBB2, ERC1, ERCC3,
ERICH3, ERLIN2, ERP44, ESS2, ETV1, ETV3, EXD2, EXO5, EXOC1, EXOSC1, EXOSC10, EXOSC2, EXOSC8, EXT2, EXTL2, EYA3, EZH1, F1RQ46_PIG, F1RY71_PIG, F1SB89_PIG, F1SBB9_PIG, F1SCQ0_PIG, F1SDC8_PIG, F1SF34_PIG, F1SHL4_PIG,
F1SL35_PIG, F8, FABP1, FABP5, FAF2, FAM110B, FAM120B, FAM133A, FAM133B, FAM13A, FAM13B, FAM13C, FAM149A, FAM168A, FAM169A, FAM184A, FAM193A, FAM193B, FAM199X, FAM20B, FAM219B, FAM222A, FAM222B, FAM234A, FAM3A,
FAM50A, FAM76A, FAM8A1, FAM91A1, FAR1, FARP1, FASTKD5, FAXC, FBF1, FBH1, FBL, FBRS, FBXL17, FBXL19, FBXL3, FBXL5, FBXO11, FBXO17, FBXO22, FBXO28, FBXO38, FBXO42, FBXW8, FCHO2, FDXR,
FECH, FEM1C, FEN1, FGD1, FGF14, FGF2, FGFR4, FHIP2A, FIBP, FITM2, FLNB, FLRT3, FLT3, FLYWCH2, FN1, FN3KRP, FNBP4, FNDC3A, FNDC5, FNTB, FOCAD, FOS, FOXN2, FOXO3, FOXP4,
FRA10AC1, FRMD5, FRMD6, FRMPD3, FRMPD4, FRRS1L, FRY, FSTL5, FTSJ1, FUBP1, FUCA2, FUOM, FURIN, FUT1, FUT9, FXYD2, FYTTD1, G6PD, GAA, GABARAP, GABPA, GABRA3, GABRB2, GABRD, GABRG1,
GADD45G, GADL1, GAK, GAL3ST4, GALNS, GALNT13, GALNT16, GALNT7, GALP, GAMT, GAPDHS, GAPVD1, GAREM1, GARRE1, GART, GATAD2A, GATAD2B, GBA2, GBF1, GCN1, GDAP1L1, GDF10, GDF11, GEMIN8, GET4,
GFPT1, GGA1, GGA2, GGA3, GGH, GGT5, GIGYF2, GKAP1, GLCE, GLE1, GLG1, GLIS2, GLMN, GLRA2, GLS, GLT8D1, GMPPA, GMPR2, GNAI3, GNPDA2, GNPTG, GNRHR2, GNS, GOLGA1, GOLGA3,
GOLGA4, GOLGB1, GOLM2, GOLPH3L, GON4L, GOPC, GOSR1, GPAA1, GPALPP1, GPANK1, GPAT4, GPBP1, GPC4, GPD1L, GPHN, GPKOW, GPN3, GPR137B, GPR143, GPR173, GPR176, GPR34, GPR85, GPS2, GRAMD1B,
GRIA4, GRID2, GRM2, GRPEL2, GSE1, GSK3B, GSPT2, GTF2A1, GTF2A2, GTF2B, GTF2F1, GTF3A, GTF3C1, GTF3C3, GTF3C5, GTPBP1, GUCD1, GUSB, GYS1, GZF1, H1-0, H1-3, H3-3A, HACE1, HACL1,
HBS1L, HCCS, HCFC2, HCN1, HCN4, HDAC2, HDAC3, HDAC6, HEATR5A, HEATR5B, HECTD1, HECTD2, HECTD3, HECTD4, HERC1, HERC2, HERC3, HEY1, HGSNAT, HID1, HIF1A, HIPK1, HIPK3, HIVEP2, HK3,
HLCS, HLF, HLTF, HM13, HMCES, HMGB2, HMGB3, HMGCLL1, HMGN4, HOMER3, HOMEZ, HPS4, HS6ST2, HSBP1L1, HSDL1, HSF2, HSPA14, HTD2, HTR2C, HTT, HYCC2, HYI, I3LBH4_PIG, I3LCL5_PIG, I3LEF0_PIG,
I3LH22_PIG, I3LM43_PIG, I3LND9_PIG, I3LQ36_PIG, I3LQC1_PIG, IARS1, IBTK, ICE1, ICE1-2, ICMT, IDE, IFFO1, IFRD1, IFT140, IFT46, IFT52, IFT80, IFT81, IGF1R, IGFBP5, IGSF1, IGSF5, IKZF5, IL13RA1, IL18BP,
IL27RA, IL6ST, IMP4, IMPDH1, ING2, ING4, INO80B, INPP1, INPP5A, INPP5B, INPP5J, INPP5K, INSR, INTS1, INTS10, INTS11, INTS2, INTS3, INTS6, IPO13, IPO8, IRAK1, IRF3, ISG20L2, IST1,
ITGA2B, ITGB5, ITSN1, ITSN2, JADE1, JADE2, JADE3, JAG2, JAKMIP3, JARID2, JCHAIN, JMJD1C, JMJD4, JMJD6, JMJD8, JPH1, JUNB, KANSL1, KANSL2, KAT5, KAT6A, KAT6B, KAT7, KAT8, KATNAL1,
KAZN, KBTBD2, KBTBD4, KCNAB3, KCNC1, KCNC3, KCNC4, KCND2, KCND3, KCNH2, KCNIP1, KCNJ3, KCNK1, KCNK2, KCNN2, KCNT1, KCTD11, KCTD12, KCTD20, KCTD5, KCTD6, KDELR1, KDM1A, KDM1B, KDM2A,
KDM3A, KDM3B, KDM4B, KDM5B, KDM5C, KDM6A, KDSR, KHDC4, KHDRBS1, KHK, KHNYN, KIAA0319, KIF13A, KIRREL3, KIT, KLC4, KLF10, KLF7, KLF9, KLHDC10, KLHDC2, KLHDC4, KLHDC9, KLHL15, KLHL18,
KLHL20, KLHL21, KLHL24, KLHL26, KLHL42, KLHL5, KLHL7, KMT2A, KMT2C, KMT2D, KMT2E, KMT5B, KNDC1, KPTN, KRIT1, KSR1, KTN1, L2HGDH, L3MBTL2, LAGE3, LAMC1, LARP4, LARP4B, LAS1L, LCMT2,
LCN2, LDB1, LEMD2, LEMD3, LEO1, LEPROTL1, LGALSL, LGMN, LGR4, LHFPL2, LIG3, LIG4, LIMA1, LIMS2, LIN52, LIN7C, LMAN1, LMF2, LMNA, LMNB2, LNPK, LOC100127131, LOC100153205, LOC100511937, LOC100513362,
LOC100514323, LOC100514912, LOC100515643, LOC100520117, LOC100520248, LOC100520903, LOC100520992, LOC100521069, LOC100521877, LOC100522401, LOC100522887, LOC100523624, LOC100523747, LOC100526209, LOC100620521, LOC100620992, LOC100621480, LOC100622780, LOC100624109-2, LOC100624149, LOC100624648, LOC100625207, LOC100626988, LOC100627222, LOC100627762,
LOC100736566, LOC100737265, LOC100738508, LOC100738822, LOC100739490, LOC100739719, LOC102159861, LOC102162880, LOC102164650, LOC102167001, LOC106506400, LOC110255209, LOC641352, LONRF3, LRCH4, LRFN1, LRIG1, LRP12, LRP6, LRP8, LRRC14, LRRC20, LRRC24, LRRC40, LRRC41,
LRRC42, LRRC58, LRRN1, LRRN3, LRRTM3, LRSAM1, LSG1, LSM14B, LSM6, LTAP1, LUC7L, LURAP1, LYPLA1, LYSET, LYSMD3, LYSMD4, LZTFL1, LZTS2, MACF1, MAD1L1, MADD, MAFK, MAGEH1, MAGI1, MAGIX,
MAGT1, MAMDC4, MAMLD1, MAN1C1, MAN2C1, MAP1S, MAP2K6, MAP3K12, MAP3K3, MAP3K4, MAP4K2, MAP4K3, MAPDA, MAPK14, MAPK1IP1L, MAPK6, MAPK8, MAPKAPK5, MARCHF7, MARCHF8, MARK2, MAVS, MBD1, MBD6, MBIP,
MBLAC2, MBTPS1, MBTPS2, MCF2, MCM3AP, MCMBP, MCOLN1, MCRS1, MCTP1, MCU, MDC1, ME1, MECP2, MED1, MED12, MED12L, MED13L, MED14, MED15, MED16, MED17, MED19, MED25, MED27, MED30,
MEGF10, MEGF8, MEGF9, MEIS3, MEN1, METRN, METTL14, METTL3, METTL5, MEX3C, MEX3D, MFAP3, MFSD1, MFSD12, MGARP, MGAT4A, MGAT4B, MGME1, MIA3, MIB2, MICAL3, MID2, MIEF1, MIER2, MIGA1

Term: frontal lobe
Front part of the brain, involved in planning, organizing, problem solving, selective attention, personality and a variety of higher cognitive functions including behavior and emotions.
Identifier: BTO:0000484
Parent terms: part of cerebral lobe
Child terms with annotated genes: olfactory lobe (9943); prefrontal cortex (8665)
